Crotalus cerberus: curated Gene Ontology annotations
Source: UniProt-GOA
Evidence codes: EXP inferred from experiment

extracellular region (cellular component, GO:0005576)
- P31985 (Disintegrin cereberin): located in, EXP PMID:8419314
